Organism: Mus musculus
Source: miEAA, GO Annotations indirect mature

microRNAs (20):
mmu-miR-466a-3p mmu-miR-466d-5p mmu-miR-467g mmu-miR-511-3p mmu-miR-329-3p mmu-miR-466d-3p mmu-miR-467f mmu-miR-466p-5p mmu-miR-466i-5p mmu-miR-362-3p mmu-miR-1187 mmu-miR-466l-5p mmu-miR-466e-3p mmu-miR-1198-5p mmu-miR-669f-3p mmu-miR-466k mmu-miR-466e-5p mmu-miR-466i-3p mmu-miR-297b-3p mmu-miR-466a-5p

microRNA set: termination of signal transduction (GO:0023021)
